microRNA set: negative regulation of muscle cell differentiation (GO:0051148)
Species: Homo sapiens
Database: miEAA, GO Annotations indirect mature

microRNAs (242):
hsa-let-7a-5p hsa-miR-1-3p hsa-miR-100-5p hsa-miR-103a-3p hsa-miR-1179 hsa-miR-1199-3p hsa-miR-1199-5p hsa-miR-1205 hsa-miR-122-5p hsa-miR-1224-3p hsa-miR-1227-3p hsa-miR-124-3p hsa-miR-125a-5p hsa-miR-125b-5p hsa-miR-1264 hsa-miR-1266-5p hsa-miR-127-5p hsa-miR-1273h-5p hsa-miR-1286 hsa-miR-1292-3p hsa-miR-1295b-3p hsa-miR-133b hsa-miR-149-3p hsa-miR-150-5p hsa-miR-15b-5p
hsa-miR-17-3p hsa-miR-17-5p hsa-miR-181a-2-3p hsa-miR-1827 hsa-miR-1908-3p hsa-miR-1914-3p hsa-miR-1915-5p hsa-miR-192-5p hsa-miR-193b-5p hsa-miR-194-5p hsa-miR-199a-3p hsa-miR-199b-3p hsa-miR-200b-3p hsa-miR-200c-3p hsa-miR-2114-3p hsa-miR-215-5p hsa-miR-222-5p hsa-miR-24-3p hsa-miR-298 hsa-miR-3064-5p hsa-miR-30a-5p hsa-miR-30b-3p hsa-miR-30c-1-3p hsa-miR-30c-2-3p hsa-miR-3122
hsa-miR-3127-3p hsa-miR-3129-5p hsa-miR-3135b hsa-miR-3158-5p hsa-miR-3162-3p hsa-miR-3163 hsa-miR-3170 hsa-miR-3173-3p hsa-miR-3200-3p hsa-miR-320a-3p hsa-miR-320b hsa-miR-320c hsa-miR-320d hsa-miR-329-5p hsa-miR-335-3p hsa-miR-339-3p hsa-miR-340-5p hsa-miR-3622a-3p hsa-miR-3648 hsa-miR-3652 hsa-miR-3689a-3p hsa-miR-3689b-3p hsa-miR-3689c hsa-miR-3691-3p hsa-miR-3714
hsa-miR-374a-5p hsa-miR-378a-3p hsa-miR-3910 hsa-miR-3913-5p hsa-miR-3928-5p hsa-miR-3929 hsa-miR-3934-3p hsa-miR-4252 hsa-miR-4284 hsa-miR-429 hsa-miR-4310 hsa-miR-4319 hsa-miR-4418 hsa-miR-4428 hsa-miR-4429 hsa-miR-4430 hsa-miR-4433a-3p hsa-miR-4440 hsa-miR-4457 hsa-miR-4467 hsa-miR-4476 hsa-miR-4477b hsa-miR-4478 hsa-miR-4480 hsa-miR-4485-5p
hsa-miR-450a-1-3p hsa-miR-4518 hsa-miR-4521 hsa-miR-455-5p hsa-miR-4649-3p hsa-miR-4662a-5p hsa-miR-4672 hsa-miR-4683 hsa-miR-4687-3p hsa-miR-4707-3p hsa-miR-4707-5p hsa-miR-4722-5p hsa-miR-4728-3p hsa-miR-4728-5p hsa-miR-4731-5p hsa-miR-4732-3p hsa-miR-4736 hsa-miR-4761-3p hsa-miR-4767 hsa-miR-4768-3p hsa-miR-4772-3p hsa-miR-4779 hsa-miR-4786-3p hsa-miR-4789-5p hsa-miR-485-5p
hsa-miR-5003-3p hsa-miR-504-3p hsa-miR-506-3p hsa-miR-509-3-5p hsa-miR-509-5p hsa-miR-5194 hsa-miR-548a-5p hsa-miR-548ab hsa-miR-548ad-5p hsa-miR-548ae-5p hsa-miR-548ak hsa-miR-548am-5p hsa-miR-548ap-5p hsa-miR-548aq-5p hsa-miR-548ar-5p hsa-miR-548as-5p hsa-miR-548au-5p hsa-miR-548ay-5p hsa-miR-548az-5p hsa-miR-548b-5p hsa-miR-548bb-5p hsa-miR-548c-5p hsa-miR-548d-5p hsa-miR-548h-5p hsa-miR-548i
hsa-miR-548j-5p hsa-miR-548n hsa-miR-548o-5p hsa-miR-548t-5p hsa-miR-548w hsa-miR-548y hsa-miR-5582-5p hsa-miR-5587-3p hsa-miR-559 hsa-miR-562 hsa-miR-5681a hsa-miR-5692a hsa-miR-5693 hsa-miR-5697 hsa-miR-5698 hsa-miR-581 hsa-miR-604 hsa-miR-605-3p hsa-miR-6076 hsa-miR-6078 hsa-miR-6089 hsa-miR-615-3p hsa-miR-615-5p hsa-miR-624-3p hsa-miR-647
hsa-miR-6502-3p hsa-miR-6504-5p hsa-miR-6513-5p hsa-miR-657 hsa-miR-659-5p hsa-miR-663b hsa-miR-665 hsa-miR-670-5p hsa-miR-671-5p hsa-miR-6734-3p hsa-miR-6738-5p hsa-miR-6746-5p hsa-miR-6751-3p hsa-miR-6756-3p hsa-miR-6762-3p hsa-miR-6763-3p hsa-miR-6768-5p hsa-miR-6771-5p hsa-miR-6779-5p hsa-miR-6780a-5p hsa-miR-6784-3p hsa-miR-6785-5p hsa-miR-6788-5p hsa-miR-6790-3p hsa-miR-6797-3p
hsa-miR-6798-5p hsa-miR-6799-5p hsa-miR-6802-3p hsa-miR-6806-3p hsa-miR-6807-5p hsa-miR-6808-5p hsa-miR-6814-5p hsa-miR-6821-3p hsa-miR-6823-3p hsa-miR-6830-5p hsa-miR-6854-5p hsa-miR-6855-5p hsa-miR-6862-3p hsa-miR-6869-3p hsa-miR-6876-5p hsa-miR-6881-5p hsa-miR-6883-5p hsa-miR-6884-5p hsa-miR-6888-5p hsa-miR-6890-3p hsa-miR-6891-5p hsa-miR-6893-5p hsa-miR-7106-5p hsa-miR-7108-3p hsa-miR-7155-5p
hsa-miR-7157-5p hsa-miR-7160-5p hsa-miR-7856-5p hsa-miR-7974 hsa-miR-802 hsa-miR-8057 hsa-miR-8084 hsa-miR-873-5p hsa-miR-877-5p hsa-miR-887-5p hsa-miR-9-3p hsa-miR-9-5p hsa-miR-92a-3p hsa-miR-92b-3p hsa-miR-93-5p hsa-miR-936 hsa-miR-940
